# systemic juvenile rheumatoid arthritis

Organism: Xenopus laevis
Source: Alliance of Genome Resources disease annotations
Evidence codes: IEA electronic annotation

A rheumatoid arthritis that involves an autoimmune disease onset in children under 16 which attacks the healthy cells and tissue of located in joint.

Associated genes (26):
- hspd1.L (heat shock protein family D (Hsp60) member 1 L homeolog): marker via orthology, IEA based on HSPD1 (Hsa)
- ptpn22.L (protein tyrosine phosphatase non-receptor type 22 L homeolog): implicated via orthology, IEA based on PTPN22 (Hsa)
- crp.2.S (C-reactive protein, pentraxin-related, gene 2 S homeolog): marker via orthology, IEA based on CRP (Hsa)
- sh2d2a.S (SH2 domain containing 2A S homeolog): implicated via orthology, IEA based on SH2D2A (Hsa)
- il6r.L (interleukin 6 receptor L homeolog): implicated via orthology, IEA based on IL6R (Hsa)
- mif.L (macrophage migration inhibitory factor L homeolog): implicated via orthology, IEA based on MIF (Hsa)
- crp.L (C-reactive protein, pentraxin-related L homeolog): marker via orthology, IEA based on CRP (Hsa)
- crp.4.L (C-reactive protein, pentraxin-related, gene 4 L homeolog): marker via orthology, IEA based on CRP (Hsa)
- il6.L (interleukin 6 L homeolog): implicated via orthology, IEA based on IL6 (Hsa) | marker via orthology, IEA based on IL6 (Hsa)
- il6r.S (interleukin 6 receptor S homeolog): implicated via orthology, IEA based on IL6R (Hsa)
- lacc1.L (laccase (multicopper oxidoreductase) domain containing 1 L homeolog): implicated via orthology, IEA based on LACC1 (Hsa)
- slc26a2.2.S (solute carrier family 26 (sulfate transporter), member 2, gene 2 S homeolog): implicated via orthology, IEA based on SLC26A2 (Hsa)
- ciita.L (class II, major histocompatibility complex, transactivator L homeolog): implicated via orthology, IEA based on CIITA (Hsa)
- mbl2.L (mannose binding lectin 2 L homeolog): marker via orthology, IEA based on MBL2 (Hsa)
- slc26a2.S (solute carrier family 26 member 2 S homeolog): implicated via orthology, IEA based on SLC26A2 (Hsa)
- slc26a2.L (solute carrier family 26 member 2 L homeolog): implicated via orthology, IEA based on SLC26A2 (Hsa)
- slc11a1.L (solute carrier family 11 member 1 L homeolog): implicated via orthology, IEA based on SLC11A1 (Hsa)
- hspd1.S (heat shock protein family D (Hsp60) member 1 S homeolog): marker via orthology, IEA based on HSPD1 (Hsa)
- gstt1.L (glutathione S-transferase theta 1 L homeolog): implicated via orthology, IEA based on GSTT1 (Hsa)
- selp.S (selectin P S homeolog): marker via orthology, IEA based on SELP (Hsa)
- crp.2.L (C-reactive protein, pentraxin-related, gene 2 L homeolog): marker via orthology, IEA based on CRP (Hsa)
- sh2d2a.L (SH2 domain containing 2A L homeolog): implicated via orthology, IEA based on SH2D2A (Hsa)
- ciita.S (class II, major histocompatibility complex, transactivator S homeolog): implicated via orthology, IEA based on CIITA (Hsa)
- slc26a2.2.L (solute carrier family 26 (sulfate transporter), member 2, gene 2 L homeolog): implicated via orthology, IEA based on SLC26A2 (Hsa)
- selp.L (selectin P L homeolog): marker via orthology, IEA based on SELP (Hsa)
- il6.S (interleukin 6 S homeolog): marker via orthology, IEA based on IL6 (Hsa) | implicated via orthology, IEA based on IL6 (Hsa)

Identifier: DOID:676
Synonyms: juvenile arthritis; JUVENILE ARTHRITIS DUE TO DEFECT IN LACC1; Juvenile-Onset Still's Disease; Juvenile Onset Still Disease; juvenile rheumatoid arthritis; Still's disease
Parent terms: is a rheumatoid arthritis
